Kinase: FER (FER tyrosine kinase)
Organism: Homo sapiens
Source: KEA3, HIPPIE library
Content: binding partners from HIPPIE

Interacting proteins (41):
- ABI1 (abl interactor 1)
- ARC (activity regulated cytoskeleton associated protein)
- CBX4 (chromobox 4)
- CDC37 (cell division cycle 37, HSP90 cochaperone)
- CDC42 (cell division cycle 42)
- CDH1 (cadherin 1)
- CRK (CRK proto-oncogene, adaptor protein)
- CTNNB1 (catenin beta 1)
- CTNND1 (catenin delta 1)
- CTTN (cortactin)
- DNM1 (dynamin 1)
- DNM2 (dynamin 2)
- DNM3 (dynamin 3)
- EGFR (epidermal growth factor receptor)
- ERBB2 (erb-b2 receptor tyrosine kinase 2)
- ERBB3 (erb-b2 receptor tyrosine kinase 3)
- FER (FER tyrosine kinase)
- FYB1 (FYN binding protein 1)
- H2BC21 (H2B clustered histone 21)
- HSP90AA1 (heat shock protein 90 alpha family class A member 1)
- HSP90AB1 (heat shock protein 90 alpha family class B member 1)
- IRS1 (insulin receptor substrate 1)
- JAK1 (Janus kinase 1)
- JUP (junction plakoglobin)
- KCTD4 (potassium channel tetramerization domain containing 4)
- KIT (KIT proto-oncogene, receptor tyrosine kinase)
- LIMA1 (LIM domain and actin binding 1)
- NSF (N-ethylmaleimide sensitive factor, vesicle fusing ATPase)
- NXF1 (nuclear RNA export factor 1)
- PDGFRB (platelet derived growth factor receptor beta)
- PICALM (phosphatidylinositol binding clathrin assembly protein)
- PIK3R1 (phosphoinositide-3-kinase regulatory subunit 1)
- PIK3R3 (phosphoinositide-3-kinase regulatory subunit 3)
- PKM (pyruvate kinase M1/2)
- PPP1R7 (protein phosphatase 1 regulatory subunit 7)
- PTPN1 (protein tyrosine phosphatase non-receptor type 1)
- STAT3 (signal transducer and activator of transcription 3)
- STAT5A (signal transducer and activator of transcription 5A)
- TMF1 (TATA element modulatory factor 1)
- YES1 (YES proto-oncogene 1, Src family tyrosine kinase)
- YWHAB (tyrosine 3-monooxygenase/tryptophan 5-monooxygenase activation protein beta)
